# RNA accumulation: normal

Organism: Nakaseomyces glabratus CBS 138
Source: Candida Genome Database phenotype annotations

Abundance of a specified RNA or class of RNAs.

Genes whose perturbation gives this phenotype (1):
- GAL11B: null, haploid, classical genetics PMID:18385733
